# increased size of the cilium

Organism: Xenopus laevis
Source: Xenbase phenotype annotations

An increase in the size of the cilium.

Genes whose perturbation gives this phenotype (1):
- tbc1d32.L (TBC1 domain family member 32 L homeolog): morpholino injection PMID:37768732

Identifier: XPO:0130277
Synonyms: enlarged cilium
